# thyroid hormone binding (GO:0070324)

Organism: Rattus norvegicus
Source: miEAA, GO Annotations indirect mature

microRNAs (1):
rno-miR-27a-3p
